Organism: Homo sapiens
Source: Harmonizome dataset HMDB Metabolites of Enzymes
Set type: metabolite
Association: protein-metabolite associations by manual literature curation
Measurement: association by literature curation

Genes (34):
- LIPG (lipase G, endothelial type)
- MGLL (monoglyceride lipase)
- PNPLA4 (patatin like domain 4, phospholipase and triacylglycerol lipase)
- APOA4 (apolipoprotein A4)
- PNLIPRP1 (pancreatic lipase related protein 1)
- MTTP (microsomal triglyceride transfer protein)
- APOA1 (apolipoprotein A1)
- PNLIPRP2 (pancreatic lipase related protein 2 (gene/pseudogene))
- CD36 (CD36 molecule (CD36 blood group))
- CPT1B (carnitine palmitoyltransferase 1B)
- LPL (lipoprotein lipase)
- MOGAT3 (monoacylglycerol O-acyltransferase 3)
- LIPA (lipase A, lysosomal acid type)
- MOGAT2 (monoacylglycerol O-acyltransferase 2)
- LIPC (lipase C, hepatic type)
- CPT1A (carnitine palmitoyltransferase 1A)
- CPT2 (carnitine palmitoyltransferase 2)
- DGAT2 (diacylglycerol O-acyltransferase 2)
- LIPF (lipase F, gastric type)
- DGAT1 (diacylglycerol O-acyltransferase 1)
- CETP (cholesteryl ester transfer protein)
- SLC27A1 (solute carrier family 27 member 1)
- P4HB (prolyl 4-hydroxylase subunit beta)
- PNPLA3 (patatin like domain 3, 1-acylglycerol-3-phosphate O-acyltransferase)
- CEL (carboxyl ester lipase)
- MOGAT1 (monoacylglycerol O-acyltransferase 1)
- PNLIP (pancreatic lipase)
- APOE (apolipoprotein E)
- CES1 (carboxylesterase 1)
- LIPE (lipase E, hormone sensitive type)
- APOA5 (apolipoprotein A5)
- APOB (apolipoprotein B)
- PLB1 (phospholipase B1)
- APOC3 (apolipoprotein C3)

Set: TG(20:3n6/22:6(4Z,7Z,10Z,13Z,16Z,19Z)/20:5(5Z,8Z,11Z,14Z,17Z))
Link: http://www.hmdb.ca/metabolites/HMDB53997
